GO term: histone deacetylase activity
Species: Pseudomonas aeruginosa PAO1
Database: Gene Ontology annotations
Description: Removal of an acetyl group from a lysine residue in a histone.
Identifier: GO:0004407
Synonyms: histone deacetylase activity (NAD-independent)
Parent terms: is a protein lysine deacetylase activity; is a histone modifying activity
Child terms with annotated genes: histone deacetylase activity, NAD-dependent (1)
Aspect: molecular function
Evidence codes: IBA biological aspect of ancestor

Genes annotated directly (3):
- aphA (acetylpolyamine aminohydrolase): enables, IBA
- PA0321 (acetylpolyamine aminohydrolase): enables, IBA
- PA3774 (acetylpolyamine aminohydrolase): enables, IBA

Further genes annotated to more specific terms (1):
- PA1125 (NAD-dependent protein deacylase)
